Set: hereditary renal cell carcinoma
Species: Homo sapiens
Database: Harmonizome dataset DISEASES Text-mining Gene-Disease Association Evidence Scores
Set type: disease
Association: gene-disease associations from automated text-mining of biomedical literature
Measurement: association by text-mining

Genes (40):
- FLCN (folliculin)
- FH (fumarate hydratase)
- MET (MET proto-oncogene, receptor tyrosine kinase)
- RNF139 (ring finger protein 139)
- LLGL1 (LLGL scribble cell polarity complex component 1)
- PSMD7 (proteasome 26S subunit, non-ATPase 7)
- FHIT (fragile histidine triad diadenosine triphosphatase)
- PTPRG (protein tyrosine phosphatase receptor type G)
- CUL2 (cullin 2)
- PSMD14 (proteasome 26S subunit, non-ATPase 14)
- TSC2 (TSC complex subunit 2)
- SLC49A4 (solute carrier family 49 member 4)
- ARPP21 (cAMP regulated phosphoprotein 21)
- HGF (hepatocyte growth factor)
- ZNF35 (zinc finger protein 35)
- ELOB (elongin B)
- ELOC (elongin C)
- PRM1 (protamine 1)
- THRB (thyroid hormone receptor beta)
- CTNNA1 (catenin alpha 1)
- MST1 (macrophage stimulating 1)
- CXCL14 (C-X-C motif chemokine ligand 14)
- CUL1 (cullin 1)
- APEH (acylaminoacyl-peptide hydrolase)
- SDHC (succinate dehydrogenase complex subunit C)
- RARB (retinoic acid receptor beta)
- WNT5A (Wnt family member 5A)
- AKT2 (AKT serine/threonine kinase 2)
- HIF1A (hypoxia inducible factor 1 subunit alpha)
- VHL (von Hippel-Lindau tumor suppressor)
- SDHB (succinate dehydrogenase complex iron sulfur subunit B)
- MSLN (mesothelin)
- SDHD (succinate dehydrogenase complex subunit D)
- PTER (phosphotriesterase related)
- PHF12 (PHD finger protein 12)
- EGFR (epidermal growth factor receptor)
- ABCG2 (ATP binding cassette subfamily G member 2 (JR blood group))
- PTCH1 (patched 1)
- INSR (insulin receptor)
- CD44 (CD44 molecule (IN blood group))
